Organism: Homo sapiens
Source: ChEA3 tissue library, skin
Content: genes co-expressed with the factor in samples of this tissue

Co-expressed genes (300):
ITK, CD28, UBASH3A, PTPN7, P2RY10, ITGAL, CD5, SKAP1, TRAF3IP3, FYB1, AKNA, ACAP1, RCSD1, CD84, NCKAP1L, GPRIN3, BTLA, LAT, CORO1A, ZNF831, SPN, TBC1D10C, TESPA1, PTPRC, IL21R,
NLRC3, DOCK8, TRAJ3, TMC8, CD3E, GPR174, IKZF3, TNFSF8, PPP1R16B, IL2RG, IKZF1, ZC3H12D, CLEC2D, TRAJ33, SASH3, NLRC5, MTCO2P33, GVINP1, CD80, TRAC, DOCK2, CD3D, TRAJ10, ANKRD44, SNX20,
TRAJ7, TRAJ26, PSTPIP1, TRAJ25, SLA, TRAJ2, KLHL6, RASAL3, TRAJ6, SELL, ANTXRLP1, TRAJ13, CCR8, TRAJ19, FMNL1, BIN2, TRAJ17, TRAJ4, MYO1F, TRAT1, DLEU1, TRAJ12, TRAJ34, TRAJ14, TRAJ28,
CTLA4, TRAJ20, TRAJ37, POLR2J3, EVL, MPV17L, RP11-322D14.1, TRAJ36, HELB, ABCD2, CD2, TRAJ5, SPOCK2, ARHGAP45, SIRPG, VAV1, KCNB1, ARHGAP30, CFLAR, JAKMIP1, TRAJ22, TRAJ27, NPIPB4, CTHRC1P1, CCDC88B,
ICOS, TRAJ8, LCP1, TRAJ31, TRAJ1, ATP2A3, CYTH4, PARP15, ARHGAP4, BIRC3, MYO1G, ELMO1, TRAJ16, JAK3, BATF, TRAJ9, CAMK4, FGD3, PLCB2, HLA-DQA1, ENTPD1, PTPRCAP, AKAP13, APOL4, CCR4,
ZC3H11D, LDLRAD4, PCSK7, IL17REL, TIGIT, FCRL3, TIGD1, PLA2G2D, ACOT11, TRAJ29, TRBJ1-6, SYNRG, CD48, AC019185.2, FNBP1, PEBP1P3, TRAJ21, WIPF1, PTH2R, CIITA, CD96, CD52, ITGB2, PRKCH, TRBJ1-4,
CCDC125, SCML4, WTIP, RNF213, KMT2A, LY9, TRAJ18, TSPOAP1, PIK3CG, GPR55, P2RY8, TTC7B, MTND1P30, REL, TRAJ32, CYB5R4, ATXN3, ARHGAP25, CHST12, SYNE3, ZNF207, TRBJ1-5, KLRD1, ZNF445, ACSF3,
CD4, TNFRSF1B, SFMBT2, MCF2L2, CD226, MAP4K1, TRGV1, SMG1P3, CCR7, NPIPB5, TNFSF14, LAIR2, LCP2, TRBC1, C12orf76, PASK, CHFR, ATM, SPDYE16, WASH5P, ZNF506, PIK3R5, RESF1, PARVG, ARHGAP9,
C11orf21, WDFY4, FAM78A, MYO7A, TRBC2, GIT2, RILPL2, RP11-124L9.2, PDE1B, AL023806.1, WDR74, ERVW-1, TRGV2, CARINH, TNFRSF4, ZNF670-ZNF695, LRRC37A2, SEMA4D, B4GALNT2, C4BPB, TRAF1, PEX26, NAIP, TRBJ1-2, TRAJ38,
KIAA1328, SCAND2P, ZAP70, ST3GAL2, E2F3P1, NIBAN3, LRCH3, PSD4, CYP3A5, ZNF587, GADL1, NKTR, SMG1, RP11-558F24.2, ARL17A, TTC24, IL16, TRAJ24, STK4, TRGV4, C15orf40, SSH2, PHYKPL, PCSK5, ADCY7,
ZNF562, TIFAB, TRAJ40, ARHGDIB, CCL22, CARMIL2, CYBC1, ARHGEF6, LILRB4, SLAMF1, UNC80, BORCS8, RNF125, TRBV7-9, SEPTIN1, RDH16, SHISAL2A, WAS, CXCR3, ZZEF1, TRBJ1-3, TIMD4, TRAV12-1, SHISA9, SLC2A5,
SEPTIN6, GOLGA2P5, AP000347.2, CD247, AVL9, TRIM56, KRT18P60, PEAK1, CD37, SH2D1A, TRIM66, CD53, ZBTB37, SMG1P1, MYORG, CASP8, FGF13, RASGRP1, SLCO2B1, KIR3DL2, HCLS1, PLEKHM1P1, ZNF26, HERC1, RHOH

Transcription factor: TCF7 (transcription factor 7)
